Organism: Mus musculus
Source: miEAA, GO Annotations indirect mature

microRNAs (54):
mmu-miR-105 mmu-miR-126a-5p mmu-miR-129-5p mmu-miR-148a-3p mmu-miR-148b-3p mmu-miR-150-5p mmu-miR-152-3p mmu-miR-155-5p mmu-miR-181a-5p mmu-miR-181b-5p mmu-miR-181c-5p mmu-miR-181d-5p mmu-miR-1960 mmu-miR-1968-5p mmu-miR-291a-3p mmu-miR-291a-5p mmu-miR-291b-5p mmu-miR-294-3p mmu-miR-295-3p mmu-miR-297a-5p mmu-miR-301b-3p mmu-miR-302a-3p mmu-miR-302b-3p mmu-miR-302d-3p mmu-miR-3058-5p
mmu-miR-3074-1-3p mmu-miR-3093-5p mmu-miR-3100-3p mmu-miR-3110-5p mmu-miR-324-3p mmu-miR-328-3p mmu-miR-331-3p mmu-miR-335-5p mmu-miR-3473c mmu-miR-3473d mmu-miR-377-3p mmu-miR-378a-3p mmu-miR-409-3p mmu-miR-466d-5p mmu-miR-466i-5p mmu-miR-466k mmu-miR-466l-5p mmu-miR-486a-5p mmu-miR-486b-5p mmu-miR-509-5p mmu-miR-5125 mmu-miR-5127 mmu-miR-542-3p mmu-miR-669c-5p mmu-miR-669n
mmu-miR-673-3p mmu-miR-674-5p mmu-miR-712-5p mmu-miR-758-3p

microRNA set: T cell receptor binding (GO:0042608)
